Disease: Charcot-Marie-Tooth disease type 4K
Species: Homo sapiens
Database: Rat Genome Database disease ontology annotations
Description: A Charcot-Marie-Tooth disease type 4 that has material basis in homozygous or compound heterozygous mutation in the SURF1 gene on chromosome 9q34.
Identifier: DOID:0110187
Synonyms: autosomal recessive Charcot-Marie-Tooth disease type 4K; CHARCOT-MARIE-TOOTH DISEASE, DEMYELINATING, AUTOSOMAL RECESSIVE, TYPE 4K; Charcot-Marie-Tooth disease, demyelinating, type 4K; CHARCOT-MARIE-TOOTH NEUROPATHY, DEMYELINATING, AUTOSOMAL RECESSIVE, TYPE 4K; CMT4K; SURF1-related Charcot-Marie-Tooth disease type 4
Parent terms: is a Charcot-Marie-Tooth disease type 4; is a autosomal recessive disease
Evidence codes: IAGP association of genotype and phenotype

Genes annotated directly (1):
- SURF1 (SURF1 cytochrome c oxidase assembly factor): IAGP from ClinVar; IAGP from OMIM; IAGP from ClinVar PMID:10443880; 5 more
